# monosaccharide metabolic process

Organism: Saccharomyces cerevisiae S288C
Source: Gene Ontology annotations
Aspect: biological process
Evidence codes: IBA biological aspect of ancestor

The chemical reactions and pathways involving monosaccharides, the simplest carbohydrates. They are polyhydric alcohols containing either an aldehyde or a keto group and between three to ten or more carbon atoms. They form the constitutional repeating units of oligo- and polysaccharides.

Genes annotated directly (1):
- GAL10 (bifunctional UDP-glucose 4-epimerase/aldose 1-epimerase): involved in, IBA

Further genes annotated to more specific terms (75):
- GAL1 (galactokinase)
- FBP26 (fructose-2,6-bisphosphatase)
- PYK2 (pyruvate kinase PYK2)
- PGM2 (phosphoglucomutase PGM2)
- PDC1 (indolepyruvate decarboxylase 1)
- ADH1 (alcohol dehydrogenase ADH1)
- RGT1 (Rgt1p)
- GPM2 (phosphoglycerate mutase family protein GPM2)
- DOG2 (2-deoxyglucose-6-phosphatase)
- ENO2 (phosphopyruvate hydratase ENO2)
- ALD5 (aldehyde dehydrogenase (NAD(P)(+)) ALD5)
- XYL2 (D-xylulose reductase XYL2)
- ZWF1 (glucose-6-phosphate dehydrogenase)
- ALD6 (aldehyde dehydrogenase (NADP(+)) ALD6)
- GAL7 (UDP-glucose:hexose-1-phosphate uridylyltransferase)
- YPR1 (trifunctional aldehyde reductase/carbonyl reductase (NADPH)/glucose 1-dehydrogenase (NADP(+)) YPR1)
- TDH1 (glyceraldehyde-3-phosphate dehydrogenase (phosphorylating) TDH1)
- PFK1 (6-phosphofructokinase subunit alpha)
- RBH2 (Rbh2p)
- PYC2 (pyruvate carboxylase 2)
- RKI1 (ribose-5-phosphate isomerase RKI1)
- SOR2 (L-iditol 2-dehydrogenase SOR2)
- GAL4 (galactose-responsive transcription factor GAL4)
- PDC6 (indolepyruvate decarboxylase 6)
- PSA1 (mannose-1-phosphate guanylyltransferase)
- RBS1 (Rbs1p)
- ADH5 (alcohol dehydrogenase ADH5)
- GPM1 (phosphoglycerate mutase GPM1)
- RBK1 (putative ribokinase)
- STD1 (Std1p)
- ENO1 (phosphopyruvate hydratase ENO1)
- YDR109C (putative phosphotransferase)
- MDH2 (malate dehydrogenase MDH2)
- PYC1 (pyruvate carboxylase 1)
- GAL3 (transcriptional regulator GAL3)
- SDL1 (pseudo)
- YHR210C (aldose 1-epimerase superfamily protein)
- NGK1 (hexokinase)
- EMI2 (putative glucokinase)
- SOR1 (L-iditol 2-dehydrogenase SOR1)
- MPA43 (Mpa43p)
- DOG1 (2-deoxyglucose-6-phosphatase)
- PFK2 (6-phosphofructokinase subunit beta)
- ALD4 (aldehyde dehydrogenase (NADP(+)) ALD4)
- TDH3 (glyceraldehyde-3-phosphate dehydrogenase (phosphorylating) TDH3)
- YJR096W (aldo-keto reductase superfamily protein)
- PGK1 (phosphoglycerate kinase)
- MAE1 (malate dehydrogenase (oxaloacetate-decarboxylating))
- GCY1 (glycerol 2-dehydrogenase (NADP(+)) GCY1)
- XKS1 (xylulokinase)
- PGI1 (glucose-6-phosphate isomerase)
- GAL80 (transcription regulator GAL80)
- FBA1 (fructose-bisphosphate aldolase FBA1)
- SEC53 (phosphomannomutase SEC53)
- PCK1 (phosphoenolpyruvate carboxykinase PCK1)
- GLK1 (glucokinase)
- ALD2 (aldehyde dehydrogenase (NAD(+)) ALD2)
- HXK1 (hexokinase 1)
- GRE3 (trifunctional aldehyde reductase/xylose reductase/glucose 1-dehydrogenase (NADP(+)))
- TDH2 (glyceraldehyde-3-phosphate dehydrogenase (phosphorylating) TDH2)
- YNR071C (aldose 1-epimerase superfamily protein)
- DPM1 (dolichyl-phosphate beta-D-mannosyltransferase)
- FBP1 (fructose 1,6-bisphosphate 1-phosphatase)
- TPI1 (triose-phosphate isomerase TPI1)
- ADH4 (alcohol dehydrogenase ADH4)
- ADH3 (alcohol dehydrogenase ADH3)
- HXK2 (hexokinase 2)
- AMS1 (alpha-mannosidase)
- PGM1 (phosphoglucomutase PGM1)
- GPM3 (phosphoglycerate mutase family protein GPM3)
- GAL2 (galactose permease GAL2)
- CDC19 (pyruvate kinase CDC19)
- PDC5 (indolepyruvate decarboxylase 5)
- ADH2 (alcohol dehydrogenase ADH2)
- PMI40 (mannose-6-phosphate isomerase PMI40)

Identifier: GO:0005996
Synonyms: monosaccharide metabolism
Parent terms: is a carbohydrate metabolic process; is a small molecule metabolic process
Child terms with annotated genes: hexose metabolic process (68); pentose metabolic process (10); monosaccharide biosynthetic process (20); monosaccharide catabolic process (48)
